# regulation of smooth muscle cell proliferation

Organism: Mus musculus
Source: Gene Ontology annotations
Aspect: biological process
Evidence codes: IDA direct assay; IEA electronic annotation; ISO sequence orthology; ISS sequence or structural similarity

Any process that modulates the frequency, rate or extent of smooth muscle cell proliferation.

Genes annotated directly (10):
- Mir145a (microRNA 145a): acts upstream of or within, ISO PMID:19816508
- Nppc (natriuretic peptide type C): involved in, IEA
- Tacr1 (tachykinin receptor 1): involved in, ISO; IEA
- Tcf7l2 (transcription factor 7 like 2, T cell specific, HMG box): involved in, ISO
- Xrcc6 (X-ray repair cross complementing 6): involved in, ISS; ISO
- Bmp2 (bone morphogenetic protein 2): involved in, IEA
- Pde1a (phosphodiesterase 1A, calmodulin-dependent): involved in, ISO; IEA
- Mir143 (microRNA 143): acts upstream of or within, ISO PMID:19816508
- Kcnn4 (potassium intermediate/small conductance calcium-activated channel, subfamily N, member 4): involved in, ISO
- Bmp4 (bone morphogenetic protein 4): acts upstream of or within, IDA (regulates smooth muscle cell proliferation) PMID:15800000 | involved in, IEA

Genes annotated directly: involved in, ISS; IEA; ISO (4):
- Ctnnb1 (catenin beta 1)
- Nr4a3 (nuclear receptor subfamily 4, group A, member 3)
- Prkdc (protein kinase, DNA activated, catalytic polypeptide)
- Xrcc5 (X-ray repair complementing 5)

Further genes annotated to more specific terms (184):
Il6, Npy5r, Esr1, Cdh13, Apod, P2ry6, Tpm1, Ndrg2, Rhoa, Hmox1, Frs2, Ccn4, Ang5, Pdgfrb, Npr3, Klf4, Tgfb3, Sf1, Npr1, Prkca, Hmgcr, Trp53, S1pr1, Mnat1, Nox1,
Hdac4, C3ar1, Irak4, Rgs5, Ang, Vip, Ndrg4, Zfp143, Notch3, Ppard, Vegfa, Foxj2, Mtor, Myb, Src, Hbegf, Mef2c, Ang2, Esr2, Pik3ca, Ang4, Gja1, Trib1, Retn, Tgfbr2,
Tert, Il13, Ilk, Vipr2, Cnn1, Gnai3, Bmpr1a, Gnai2, Cyba, Tgm2, Mef2d, Dnmt1, Ccl5, Igfbp5, Ptgis, Edn1, Map3k7, Itgb3, Ctnnbip1, S1pr2, Foxp1, Ddx39b, Ptgir, Cav1, Grk2,
Shc1, Cdkn1b, Ang6, Il18, Tafa5, Comt, Serpinf2, Agt, Adamts1, Ptk2, Jak2, Irak1, Sulf1, Gsk3b, Map3k5, Itga2, Id2, Pde4d, Stat5b, Ang3, Bmpr2, Mmp2, Ptafr, Timp3, Egr1,
Apln, Traf6, Aif1, Tnfaip3, Adipoq, Ptgs2, Mmp9, Phb1, Pten, Abcc4, Ogn, Ldlrap1, Pdgfb, Cx3cl1, Igfbp3, Poldip2, Pik3r1, Pdcd4, Il12b, Smpd3, Il15, Fgfr2, Tgfb1, Il12a, Jun,
Thbs1, Nppb, Prkg1, Drd4, Fgf9, Hdac1, Gper1, Rps6kb1, Ifng, Fgf2, Ern1, Htr1b, Akt1, Igf1, Ppargc1a, Igf1r, Ace2, Il6ra, Ereg, Hif1a, Myocd, Calcrl, Mdm2, Sod2, Cdkn1a,
Pparg, Gna12, Skp2, Ddr2, Rgcc, Rbpj, Park7, Myd88, Mfn2, Egfr, Hpgd, Orc1, Gstp2, Hes5, Camk2d, Gstp1, Nampt, Nqo2, Nos3, Flt1, Ager, Rbpms2, Pak1, Myc, Efemp2,
Pdgfd, Il10, Xbp1, Elane, Apoe, Tnf, Gna13, Tlr4, Alox12

Identifier: GO:0048660
Synonyms: regulation of SMC proliferation
Parent terms: is a regulation of cell population proliferation
Regulates: regulates smooth muscle cell proliferation
Child terms with annotated genes: positive regulation of smooth muscle cell proliferation (121); negative regulation of smooth muscle cell proliferation (73); regulation of vascular associated smooth muscle cell proliferation (77)
